GO term: allantoin catabolic process
Species: Candida albicans SC5314
Database: Gene Ontology annotations
Description: The chemical reactions and pathways resulting in the breakdown of allantoin, (2,5-dioxo-4-imidazolidinyl)urea.
Identifier: GO:0000256
Synonyms: allantoin assimilation; allantoin breakdown; allantoin catabolism; allantoin degradation
Parent terms: is a allantoin metabolic process; is a catabolic process
Aspect: biological process
Evidence codes: IBA biological aspect of ancestor; IEA electronic annotation; IMP mutant phenotype

Genes annotated directly (4):
- CAALFM_C200630CA (allantoicase): involved in, IBA
- CAALFM_C209810CA (uncharacterized protein): involved in, IBA
- CAALFM_C404270WA (ureidoglycolate hydrolase): acts upstream of or within, IEA
- PPR1 (Ppr1p): acts upstream of or within, IMP PMID:27321996
